Organism: Homo sapiens
Source: Harmonizome dataset GO Biological Process Annotations 2023
Set type: biological process
Association: gene-biological process associations from curated gene annotations
Measurement: association by literature curation

Genes (10):
CD59, CD55, CR1L, TGFB2, IL11, IL10, CFH, IL13, CR1, IL4

Gene list: regulation of complement-dependent cytotoxicity
Any process that modulates the frequency, rate or extent of complement-dependent cytotoxicity. (Gene Ontology, GO_1903659)
Link: http://amigo.geneontology.org/amigo/term/GO_1903659
